Cell type: Macrophage, Peripheral blood, Melanoma
Species: Homo sapiens
Database: CellMarker 2.0
Cell Ontology: CL:0000235
Papers: Discovery of specialized NK cell populations infiltrating human melanoma metastases. JCI insight 2019 (PMID 31801909)
Tissue: Peripheral blood
Condition: Melanoma

Marker genes (1):
- LYZ (lysozyme): experiment (PMID 31801909)
